Organism: Homo sapiens
Source: Harmonizome dataset Pathway Commons Protein-Protein Interactions
Set type: interacting protein
Association: protein-protein associations from low-throughput or high-throughput protein-protein interaction data
Measurement: association by data aggregation

Genes (22):
- CDC42 (cell division cycle 42)
- ITSN1 (intersectin 1)
- RAC1 (Rac family small GTPase 1)
- RAC2 (Rac family small GTPase 2)
- RAC3 (Rac family small GTPase 3)
- RHOA (ras homolog family member A)
- RHOB (ras homolog family member B)
- RHOBTB1 (Rho related BTB domain containing 1)
- RHOBTB2 (Rho related BTB domain containing 2)
- RHOC (ras homolog family member C)
- RHOD (ras homolog family member D)
- RHOF (ras homolog family member F, filopodia associated)
- RHOG (ras homolog family member G)
- RHOH (ras homolog family member H)
- RHOJ (ras homolog family member J)
- RHOQ (ras homolog family member Q)
- RHOT1 (ras homolog family member T1)
- RHOT2 (ras homolog family member T2)
- RHOU (ras homolog family member U)
- RHOV (ras homolog family member V)
- SMURF1 (SMAD specific E3 ubiquitin protein ligase 1)
- TGFBR1 (transforming growth factor beta receptor 1)

Gene set: ARHGAP31
Rho GTPase activating protein 31. This gene encodes a GTPase-activating protein (GAP). A variety of cellular processes are regulated by Rho GTPases which cycle between an inactive form bound to GDP and an active form bound to GTP. This cycling between inactive and active forms is regulated by guanine nucleotide exchange factors and GAPs. The encoded protein is a GAP shown to regulate two GTPases involved in protein trafficking and cell growth. [provided by RefSeq, Jul 2008] (NCBI Entrez Gene Database, 57514)
Link: http://www.ncbi.nlm.nih.gov/gene/57514
